# positive regulation of developmental growth

Organism: Rattus norvegicus
Source: Gene Ontology annotations
Aspect: biological process
Evidence codes: IDA direct assay; IEA electronic annotation; IMP mutant phenotype; ISO sequence orthology; ISS sequence or structural similarity

Any process that activates, maintains or increases the rate of developmental growth.

Genes annotated directly (9):
- Plcb1 (phospholipase C beta 1): involved in, ISS; IEA; ISO
- Lep (leptin): involved in, IEA; ISO
- Adrb2 (adrenoceptor beta 2): involved in, IEA
- Insr (insulin receptor): involved in, ISO
- C3 (complement C3): involved in, IDA PMID:20712003
- Agr2 (anterior gradient 2, protein disulphide isomerase family member): involved in, IEA; ISO
- Adrb1 (adrenoceptor beta 1): involved in, IEA
- Igf1r (insulin-like growth factor 1 receptor): involved in, ISO
- Prkdc (protein kinase, DNA-activated, catalytic subunit): involved in, IMP PMID:22981234

Further genes annotated to more specific terms (230):
Rpl4, Smo, Wnt3a, Mir675, Hey2, Ccnd2, Apoe, Fn1, Pou4f2, Fgf2, Dio3, Mir19b2, Sox15, Disc1, Gpam, Srf, Drd2, Chd7, Rufy3, L1cam, Cdh4, Mkks, Tgfbr2, Igf2, Rnf157,
Il7, Gpr21, Trpv2, Mir199a2, Nipbl, Ntrk3, Fgfr2, Rnd2, Stx11, Tbx2, Syt2, Arx, Agt, Mapt, Ntn1, Lrp1, Wnt5a, Rps6kb1, Bbs2, Hopx, Parp2, Pou1f1, Mtor, Yap1, Bdnf,
Tbx5, Stat5b, Smurf1, Ilk, Limk1, Pim1, Ghrhr, Adnp, Cdk1, Sgip1, Bmpr1a, Stat5a, Edn1, Mir222, Sema7a, Itsn2, Trip10, Hsf1, Nrp1, Rbpj, Ppard, Ndel1, Mir494, Mir210, Vil1,
Erbb4, Ncam1, Slc23a2, Prkn, Tshr, Pls1, Notch1, Mecp2, Ybx3, Ccn4, Ppib, Ctnnd2, Tbx20, Efna5, Smad7, Gsk3b, Mir410, Sema5a, Mapk14, LOC134486712, Mir204, Cxcr4, Ddx39b, Dscam, Pin1,
Akap6, Fgf9, Syt1, Plaa, Agrn, Wnt3, Ccnb1, Sash3, Fxn, Mir19a, Cpne6, Rag2, Hmga2, Bcl2, Megf8, Sh3glb1, Unc13a, Acacb, Mir495, Wnt2, Mul1, Bbs4, Picalm, Prox1, Myo5b,
Dcx, Cacng7, Pak1, Foxs1, Anapc2, Nr3c1, Jup, Mtm1, Zfpm2, Sema4d, Rasal1, Ikzf1, Ghrh, Bmpr2, Slc6a3, Trpc5, Capn3, Syt3, Eif4g2, Zfyve27, Cacna2d2, Hlx, Fgfr1, Creb1, Gata6,
Ptger4, Ist1, Actn3, Pex5, Tbx1, Asz1, Atp8a2, Wt1, Cpne5, Golga4, Ngf, Sptbn4, Serp1, Fdps, Arhgap32, Nrg1, Hnrnpk, Rims2, Cdh2, Tgfbr3, Celf1, Ghsr, Cpne9, Twf2, Sh3pxd2b,
Eif2b2, Gh1, Vim, Rims1, Hamp, Syt4, Cd36, Musk, Cd36l1, Dock4, Pum2, Pou3f2, Islr, Ghr, Akt1, Afdn, Adcy10, Gata4, Serpine1, Rtn4, Islr2, Flt3, Bmp10, Syt17, Mef2c,
Zp3, Igf1, Nedd4l, H19, Mapk1, Ep300, Crabp2, Myod1, Shtn1, Gli1, Map3k13, Macf1, Gdi1, Csf1, Map1b, Bcl11a, Reg1a, Mir19b1, Cxcl12, Slc25a4, Fgf8, Tnfrsf12a, Vegfa, Dbn1, Dll1,
Ezr, Sirt1, Lpar3, Cyfip1, Pafah1b1

Identifier: GO:0048639
Synonyms: up regulation of developmental growth; up-regulation of developmental growth; upregulation of developmental growth
Parent terms: is a positive regulation of growth; is a regulation of developmental growth; is a positive regulation of developmental process
Regulates: positively regulates developmental growth
Child terms with annotated genes: positive regulation of multicellular organism growth (41); positive regulation of skeletal muscle tissue regeneration (13); positive regulation of axon extension (57); positive regulation of synaptic assembly at neuromuscular junction (3); positive regulation of organ growth (74); positive regulation of skeletal muscle tissue growth (6); positive regulation of collateral sprouting (14); positive regulation of sprouting of injured axon (4); positive regulation of chondrocyte hypertrophy (1); positive regulation of dendrite extension (31); positive regulation of epithelium regeneration (1); positive regulation of antral ovarian follicle growth (2)
